Organism: Homo sapiens
Source: GenCC gene-disease validity submissions

Genes (1):
- LEMD3 (LEM domain containing 3): supportive (autosomal dominant, Orphanet) PMID:15489854 PMID:17087626

Disease: melorheostosis with osteopoikilosis
Identifier: MONDO:0015995
